# Noisy respiration

Organism: Homo sapiens
Source: Enrichr library DisGeNET
Set type: genes associated with a disease
Resource: https://www.disgenet.org

Genes (11):
- FLNA (filamin A)
- MUSK (muscle associated receptor tyrosine kinase)
- PAX8 (paired box 8)
- SCARF2 (scavenger receptor class F member 2)
- SCN4A (sodium voltage-gated channel alpha subunit 4)
- SLC18A2 (solute carrier family 18 member A2)
- SLC25A1 (solute carrier family 25 member 1)
- SLC52A3 (solute carrier family 52 member 3)
- SLC5A7 (solute carrier family 5 member 7)
- TRPV4 (transient receptor potential cation channel subfamily V member 4)
- TSPYL1 (TSPY like 1)
